Organism: Homo sapiens
Source: miEAA, miRWalk Diseases mature

microRNAs (6):
- hsa-miR-21-5p
- hsa-miR-29a-3p
- hsa-miR-29b-3p
- hsa-miR-29c-3p
- hsa-miR-31-5p
- hsa-miR-503-5p

microRNA set: Starvation
